mitochondrial ribosome
Saccharomyces cerevisiae S288C, Gene Ontology annotations

A ribosome found in the mitochondrion of a eukaryotic cell; contains a characteristic set of proteins distinct from those of cytosolic ribosomes.

Identifier: GO:0005761
Parent terms: is a organellar ribosome; part of mitochondrial matrix
Child terms with annotated genes: mitochondrial large ribosomal subunit (47); mitochondrial small ribosomal subunit (37)
Aspect: cellular component
Evidence codes: IDA direct assay; IEA electronic annotation; IPI physical interaction

Genes annotated directly (9):
- CBP3 (Cbp3p): located in, IDA PMID:21670217
- CBP6 (Cbp6p): located in, IDA PMID:21670217
- CBS1 (Cbs1p): located in, IPI with MRP4 PMID:15927884
- CBS2 (Cbs2p): located in, IPI with MRP13 PMID:15127226
- COX11 (Cox11p): located in, IDA PMID:15776235
- KGD4 (alpha-ketoglutarate dehydrogenase subunit KGD4): located in, IDA PMID:2693936
- MRPL4 (mitochondrial 54S ribosomal protein uL29m MRPL4): located in, IEA
- MSS116 (ATP-dependent RNA helicase): located in, IDA PMID:28520979
- VAR1 (mitochondrial 37S ribosomal protein VAR1): located in, IDA PMID:387793

Further genes annotated to more specific terms (82):
MRP13, RSM18, YML6, MRP49, MRPL11, MRPL3, MRPL23, PTH4, MRP51, MRPS9, MRPL10, MNP1, EHD3, MRPL24, MRP20, MRP4, MRPS12, MRPL8, RSM27, MRPS5, MRP7, MRPL37, MRPL39, MRPL51, MRPS28,
MRP35, MRPS16, MRP17, RSM19, MRPL15, SWS2, RSM28, IMG2, 15S_RRNA, MRPL13, IMG1, RML2, MRPL44, MRPL22, MRPS17, MRPL50, MRPL25, MRPL28, MRP2, MRPL40, MRPL38, MRPS35, MRPL6, MRX14, MRPL31,
MRPL20, FYV4, MRPS8, RSM23, MRPL17, MHR1, NAM9, MRP1, MRPL36, MRPL27, RSM22, MRPL7, MRPL35, RSM10, MRPL19, RSM25, MRP10, MRPL32, MRPL49, RSM24, PPE1, MRPL33, MRPL1, PET123, RSM26,
MRPL16, MRP21, QRI5, MRPS18, RTC6, RSM7, MRPL9
